Organism: Homo sapiens
Source: Enrichr library lncHUB lncRNA Co-Expression
Set type: genes whose expression correlates most with the named gene across public RNA-seq samples
Resource: https://amp.pharm.mssm.edu/lnchub/

Genes (100):
DRD1 PFKFB1 DDR2 PPP2R1B FZD4 HADH LEP ACACB GPIHBP1 GYG2 NMT2 ACVR1C LGALS12 PPARG PGLYRP2 MTARC1 MGST1 BTNL9 GHR EBF1 KCNIP2 AOC2 MLXIPL CD300LG MYZAP
PCOLCE2 PPP1R1A PLIN5 GRM3 AQP7 GPAM SLC51A HSFY2 ECM2 RETSAT PLIN1 ACO1 GPR146 AIFM2 ABHD15 SORBS1 CCL15-CCL14 PNPLA2 ACOT1 SLC19A3 DGAT2 ACOT2 ABCD2 NIPSNAP3B THRSP
ELMOD3 C14orf180 CIDEA AOC3 PLIN4 SLC26A1 RBP7 CCL14 CHRDL1 ACSL1 SLC7A10 PALMD PDE3B G0S2 SIK2 TGFBR3 GNAT3 SYNE3 CLMP DEFB132 KLB TRARG1 CIDEC DPT SEMA3G
FABP4 PLAAT5 SGK2 DHRS2 PRKAR2B ANO6 ADIPOQ PEX19 CD36 SVEP1 ITSN1 LPL HSFY1 ABHD5 ADH1B CEBPA FETUB VKORC1L1 MMD KLHL31 LIPE RNASE4 FAM47E-STBD1 GPD1 STBD1

Gene set: LINC01070
